Phenotype: decreased tumor necrosis factor (ligand) superfamily member 11 level
Species: Mus musculus
Database: Mouse Genome Informatics, Mammalian Phenotype annotations of single-gene genotypes
Description: decrease in the amount of TNF superfamily member 11 protein
Identifier: MP:0021030
Synonyms: decreased osteoprotegerin ligand level; decreased RANKL level; decreased receptor activator of nuclear factor kappa B ligand level; decreased Tnfsf11 level; reduced OPGL level
Parent terms: is a decreased protein level; is a abnormal tumor necrosis factor (ligand) superfamily member 11 level

Genes whose perturbation gives this phenotype (2):
- Tnfrsf11a (tumor necrosis factor receptor superfamily, member 11a, NFKB activator): Tnfrsf11a<tm1.1Sral>/Tnfrsf11a<+> PMID:33724536
- F2r (coagulation factor II thrombin receptor): F2r<tm1Ajc>/F2r<tm1Ajc> PMID:25460576
